microRNA set: biotin-protein ligase activity (GO:0018271)
Species: Homo sapiens
Database: miEAA, GO Annotations indirect mature

microRNAs (32):
hsa-miR-1224-3p, hsa-miR-1306-5p, hsa-miR-146a-3p, hsa-miR-203b-3p, hsa-miR-204-5p, hsa-miR-211-5p, hsa-miR-218-5p, hsa-miR-2276-5p, hsa-miR-3620-3p, hsa-miR-3691-3p, hsa-miR-4287, hsa-miR-4469, hsa-miR-4539, hsa-miR-4685-3p, hsa-miR-4767, hsa-miR-5193, hsa-miR-5196-3p, hsa-miR-587, hsa-miR-6072, hsa-miR-642a-5p, hsa-miR-6747-3p, hsa-miR-6749-3p, hsa-miR-6752-3p, hsa-miR-6778-3p, hsa-miR-6791-3p,
hsa-miR-6829-3p, hsa-miR-6832-3p, hsa-miR-6836-3p, hsa-miR-6870-3p, hsa-miR-6891-3p, hsa-miR-6892-3p, hsa-miR-8485
